# PMC8987207-DataSheet 1.xls-TF Targets Fig 2A-LEF1 TfactS LEF1

Organism: Homo sapiens
Source: Enrichr library Rummagene transcription factors
Set type: gene sets mined from supplementary tables of open-access papers
Resource: https://rummagene.com/

Genes (48):
ADA, ADAM2, APP, AR, BCL2, BGLAP, BIRC5, CASP4, CASP5, CCL7, CCND1, CCR5, CD19, CDX1, CDX4, CLDN2, CTNNB1, DCT, DLL1, DSP, E2F1, EDA, ELANE, EPHB2, EPHB3,
FOXN1, IL2, INHA, ITGB1, LIMA1, MLLT10, MMP7, MYCBP, MYF5, NCAM1, NOL3, NPPC, NRCAM, NT5E, OVOL1, PGK1, PITX2, RAG2, ROCK1, RUNX2, SGPP1, SPP1, TCF7L1

Study: PMC8987207
